# mmu-miR-7217-5p

Organism: Mus musculus
Source: DIANA-TarBase v9

Targets supported by HITS-CLIP (1):
- Iffo2 (intermediate filament family orphan 2)
